Organism: Caenorhabditis elegans
Source: Gene Ontology annotations
Aspect: biological process
Evidence codes: IBA biological aspect of ancestor

Genes annotated directly (2):
- spk-1 (Serine/threonine-protein kinase spk-1): involved in, IBA
- rha-1 (ATP-dependent RNA helicase A;RNA helicase): involved in, IBA

Further genes annotated to more specific terms (49):
rsp-2, nova-1, sex-1, Y57G11A.5, K07H8.9, cdk-11.2, E02D9.1, asd-2, mfap-1, rnp-6, etr-1, fox-1, rpl-12, rsp-6, D1037.1, spn-4, rsp-3, gld-1, unc-75, fubl-4, ccdc-55, rbd-1, smu-2, hrpk-1, rbm-7,
B0280.17, pes-4, fubl-2, F54D1.1, tofu-7, rnp-1, sup-12, asd-1, mett-10, hrpk-2, fubl-3, rsp-4, exc-7, rsr-1, uaf-1, rnp-8, smu-1, fubl-1, Y69A2AR.32, mina-1, rsp-5, Y57G11C.36, cdk-11.1, rbm-25

GO term: regulation of mRNA processing
Any process that modulates the frequency, rate or extent of mRNA processing, those processes involved in the conversion of a primary mRNA transcript into a mature mRNA prior to its translation into polypeptide.
Identifier: GO:0050684
Parent terms: is a regulation of mRNA metabolic process
Regulates: regulates mRNA processing
Child terms with annotated genes: regulation of mRNA splicing, via spliceosome (49); negative regulation of mRNA processing (1)
